dolichol-phosphate-mannose synthase complex
Saccharomyces cerevisiae S288C, Gene Ontology annotations

A protein complex that possesses dolichyl-phosphate beta-D-mannosyltransferase activity; contains a catalytic subunit, a regulatory subunit, and a third subunit that stabilizes the complex. In human and several other metazoa, the subunits are named DPM1, DPM2 and DPM3, respectively.

Identifier: GO:0033185
Synonyms: dolichyl-phosphate beta-D-mannosyltransferase complex; DPM synthase complex
Parent terms: is a mannosyltransferase complex
Aspect: cellular component
Evidence codes: IDA direct assay

Genes annotated directly (1):
- DPM2 (dolichol phosphate-mannose biosynthesis regulatory proteins DPM2): part of, IDA PMID:33255655
